Organism: Nakaseomyces glabratus CBS 138
Source: Gene Ontology annotations
Aspect: molecular function
Evidence codes: IMP mutant phenotype

Genes annotated directly (1):
- ATP3 (F1F0 ATP synthase subunit gamma): enables, IMP PMID:38242855

GO term: mitochondrial proton-transporting ATP synthase complex binding
Binding to a mitochondrial proton-transporting ATP synthase complex.
Identifier: GO:0140260
Parent terms: is a protein-containing complex binding
